# diflunisal

Organism: Homo sapiens
Source: DrugCentral

Targets (6):
- DHFR (dihydrofolate reductase): inhibitor; pKi 4.47; enzyme
- PTGS2 (prostaglandin-endoperoxide synthase 2): inhibitor; mechanism of action; pIC50 5.09; enzyme
- CA1 (carbonic anhydrase 1): pKi 5.07; enzyme
- PTGS1 (prostaglandin-endoperoxide synthase 1): inhibitor; mechanism of action; pIC50 4.4; enzyme
- TTR (transthyretin): pKd1 7.125; secreted
- CA2 (carbonic anhydrase 2): pKi 5.03; enzyme
